Transcription factor: ZSCAN1 (zinc finger and SCAN domain containing 1)
Species: Homo sapiens
Database: ChEA3 tissue library, skin
Content: genes co-expressed with the factor in samples of this tissue

Co-expressed genes (300):
TMEM151B, SALL2, KCNQ2, CRMP1, IGFBPL1, BRSK2, TUBB2B, CCDC177, CACNG7, ZNF423, RCOR2, RHBDL3, SOX3, FAM131B, FGFBP3, IGDCC3, FIGNL2, NXPH1, WSCD1, CBX2, CTXN1, TMEM121B, SEPTIN3, TEAD2, CAMKV,
SHD, MEX3A, FAM171A2, BTBD17, SEMA5B, LRIG1, CRB2, LRRC4B, PDZD4, NCAN, MAGEL2, NES, PHF21B, TCF3, PEG10, NKAIN1, DPYSL4, TOX3, NXPH2, IGF2BP1, CRABP1, NLGN3, DBN1, EFNA2, PLPPR3,
MARCKSL1, RP11-216N14.5, APC2, SCRT1, SPSB4, KIRREL2, TRIM24, ZBTB12, CTNND2, B4GALNT4, PLCH1, PODXL2, ADGRL2, LRRTM3, LLGL1, PTPRD, HRH3, KIF5C, PROM1, PTPRZ1, KLHDC8A, LRRN1, COL2A1, CACNG5, CPNE4,
EN2, BRSK1, POU3F4, CELSR3, MSI1, SMO, NKAIN4, ARVCF, SOX11, STMN3, SYNGAP1, DPYSL5, GBX2, SOX1, GAL3ST3, CENPVL1, RP11-141O19.1, ST8SIA2, CNTFR, TMEM132B, MYH10, TTBK1, POU3F2, PDE9A, FXYD6,
BCL9, IGFBP2, PRTG, CALB1, PRR36, ADD2, CELF3, FGFR1, DLG4, PPM1E, TENM3, MACROH2A2, KLHL25, NIPSNAP1, KCNH8, SEPHS1, MAPK8IP1, EHMT2, PATZ1, TRIM71, SPINDOC, BASP1P1, PBX2, ILF3, PCDH19,
CACNG4, DTX4, SMARCA4, TRIM28, TAFA4, DCAF12L2, GSX1, SALL4, CKB, GALNT17, LRRC3B, ALPL, GAP43, TMEFF1, ZIC2, LPCAT1, EFCC1, ZDHHC19, ITM2C, APLP1, TUBA1A, CBS, ZNF48, IL17RD, ZMYM3,
CTC-398G3.6, SMARCD1, YBX2, NASP, GPC4, TMEM178B, TMSB15A, MGAT3, RP1-161N10.1, KIF1A, ZDHHC22, DPYSL3, GLDC, GALP, TRAPPC13P1, PHC1P1, RBPMS2, KCNC1, PGD, SMARCB1, SCAMP5, CENPV, TTYH1, CCAR2, GDF1,
ST6GALNAC5, PODXL, RP11-364B14.3, TMEM200C, LRRC55, NECTIN2, CNIH2, PHC1, KLHL23, SNRPN, ENHO, PURG, SOX2, LIN28B, SYT6, ADCYAP1R1, SYT3, MMD2, HIC2, SMOC1, COL26A1, NELL2, KDM1A, LY6H, CNPY1,
NEUROG2, ENTREP2, OGDHL, USP44, C16orf96, VRTN, RBM38, UNC13A, PRMT1, ADAMTS7, PLCG1, TCF15, SULT4A1, RFX4, GABRA5, ZIC3, RGMA, HMGA1, MDK, JPH4, NRXN2, GRAMD1A, BSN, CPXM1, SNAI3,
CHST10, TUBB3, ZIC5, SYT1, CRISPLD1, SNAI1P1, ACVR2B, MAGED4B, CARHSP1, HS6ST1, CTB-50L17.10, C19orf84, LMNB1, GPC2, UNC5D, ANKRD63, GPR20, WDR6, CCDC92B, KCNH2, HNRNPUP1, ZSCAN10, NLGN4X, PSIP1, LGI2,
GTF2IP4, PTOV1, HES3, ADCY5, RP1-302G2.5, ANKRD24, CRIP3, SLC7A3, MYCN, ARID3B, MSANTD3-TMEFF1, RIMS4, DKKL1, SLC8A3, MTA1, PARD6A, TSPAN11, JPH3, LIN28A, NINL, SSBP3, CARM1, PALM3, GFOD3P, GLYR1,
NMRK2, CNMD, UNC119B, CECR2, ISYNA1, GPR19, AMBP, TUNAR, PABPC1L2B, HIP1, PREX1, MMP15, POU3F3, LAPTM4B, DCAF15, IGLON5, IGF2BP3, OTX2, MFGE8, N4BP3, BNIP3P9, PLEKHG4B, PELP1, PRKCG, NLGN2
